# ZSCAN21 (zinc finger and SCAN domain containing 21)

Organism: Homo sapiens
Source: TFLink, small- and large-scale evidence

Targets (438):
ABCD4, ACBD7, ADAM22, ADAP2, ADAR, ADD3, ADGRG1, ADRA1A, AGK, AHCYL1, AHNAK, AHSA1, AJUBA, AKIRIN2, ALDH1A2, ANGEL2, ANKRD13C, ANO6, ANO8, ANP32E, ANXA2, AP3S2, APBA3, APC2, ARID2,
ARID5B, ARNT, ARSK, ASCC1, ASH1L, ATP2B4, ATP6V1G2, ATP6V1G2-DDX39B, BACH1, BAG4, BBS4, BBX, BIN1, BRF2, BRWD1, C6orf58, CAPZA2, CASC3, CBFA2T2, CCDC192, CCNB1IP1, CCNC, CCNI, CD58, CD8A,
CDADC1, CDC42EP1, CDC42EP4, CDK5RAP1, CDKL1, CDKL3, CEBPG, CENPH, CENPK, CENPL, CEP112, CEP57L1, CFAP206, CFAP410, CFAP52, CFAP74, CFDP1, CHN1, CLASP2, CLCN3, CLN8, CLSPN, CMTR1, CNIH3, COA1,
COL4A5, COL4A6, COQ10A, COQ8A, COQ8B, COX15, COX16, CPEB4, CPSF2, CSNK1D, CSNK1E, CTDNEP1, CTNNA1, CUL2, DARS2, DCP1A, DDX54, DEPTOR, DMAC2L, DMAP1, DNAAF4, DNAAF9, DNAH6, DNAJB12, DNAJB4,
DNAJC28, DRG2, DTWD1, DYM, DYNC2I2, DYSF, ECH1, EFCAB11, EHD1, EIF3J, ELP3, ELP5, EML2, ENAH, EPC1, ERGIC1, ETFA, EXOSC3, EXTL3, FAAH2, FAM111B, FAM133B, FAM184A, FAM199X, FAM227B,
FASTKD5, FBXL9P, FIS1, FNTA, FRA10AC1, FRAS1, FRMD4A, FUS, GADD45G, GALNT2, GBA1, GEMIN6, GLI3, GNAL, GPHN, GPHRA, GPHRB, GPR85, GSTCD, GTF2H4, GTF3C5, GTPBP3, H2BC12, H2BC18, H2BC26,
HDGFL3, HEXIM1, HIRIP3, HLA-DQA1, HMGB1, HOXB3, HP1BP3, HRK, HTR3A, IDH1, IDH3B, IFNGR1, IGSF3, IKBKE, IL17RA, IL17RD, INO80E, INPP4B, INTS12, INTS14, INTS2, JMJD1C, KAT6A, KCNK1, KDM1A,
KDM4A, KDM8, KIAA1191, KIAA1958, KIF12, KLHDC3, KLHDC9, KLHL20, KLRK1, KPNA1, KRABD2, KRABD3, KRT75, KRT80, LAMC1, LAMP1, LAMTOR5, LGI4, LMBR1, LRP6, LSM1, LSM11, LZTS3, MAML3, MAP1A,
MAP2K5, MAP3K21, MAPK14, MAST4, MATCAP1, MAZ, MBTPS2, MCTP1, MDM2, MEA1, MGLL, MICALL1, MNMIP1, MRPL1, MRPL22, MRPL39, MRPL54, MSANTD3, MTCL3, MTF2, MTMR9, MYL6, MYO5C, NACA, NBPF1,
NBPF19, NBPF3, NCAM1, NCOA6, NCOR2, NDUFAF1, NDUFB1, NDUFS7, NFKBIL1, NOG, NOP16, NOTCH2NLA, NPRL3, NRP1, NSL1, NSRP1, NTMT1, NUCLEOLIN, NUF2, NUFIP2, NUP214, NUP43, OAT, PAAT, PARP1,
PBX1, PCDH1, PCDHB2, PDCD6IP, PDE7B, PDS5A, PDXK, PEX39, PFKFB4, PFKM, PHF3, PHF8, PIK3R1, PIKFYVE, PISD, PKNOX1, PLCXD2, PLEKHG2, PLEKHM1, PLEKHM3, POC1B, POC1B-GALNT4, PPFIBP1, PPWD1, PRC1,
PRDX1, PREX2, PRKD3, PRR14, PSMD10, PSTK, PTTG1, PURB, QKI, RALGDS, RANBP3L, RANBP9, RAVER2, RBFOX2, RBM15, RBM28, RBM39, RBM8A, RCAN1, REX1BD, RFTN1, RGS5, RHOBTB3, RHOC, RINT1,
RITA1, RMND5B, RND2, RNF150, RNF220, RNF24, RNF43, RPL27, RPL37, RPLP1, RSBN1, RWDD2B, RXFP4, S100A2, SBK1, SCAND3, SEMA6A, SESN1, SF3A3, SFT2D3, SGSM1, SH2D5, SH3PXD2B, SHF, SIAH1,
SKIC3, SLC11A2, SLC12A2, SLC22A4, SLC24A1, SLC25A37, SLC44A1, SLC46A3, SLC9A1, SLF1, SLU7, SLX9, SMAD7, SMAP2, SMG7, SOD1, SOD2, SORBS2, SPAG9, SPATA2, SPEG, SPINT2, SRFBP1, SRSF5, SRSF7,
SSBP1, STAT6, STX1B, STX8, SULF1, SULT1A1, SUMF1, SUV39H2, SYCP2, SYNPO2, TARS2, TASOR2, TATDN3, TBC1D13, TBPL1, TDP1, TEFM, TENT5B, TGFBR2, THADA, THAP8, TIGD6, TIMM17A, TLCD5, TLK2,
TMBIM4, TMCC2, TMEM161A, TMEM167B, TMEM191B, TMEM208, TMEM248, TMEM255A, TMEM50B, TNRC6B, TOB2, TOP3B, TOR1AIP1, TP53BP1, TP53BP2, TRAF4, TRDMT1, TRMT1, TSC22D4, TSHZ2, TTI2, TTLL7, TXNDC15, UBOX5, USP30,
USP4, USPL1, VARS2, VPS33A, VRTN, VTA1, VWA8, WDR26, WDR62, WDR83, WDR83OS, WTAP, WWTR1, ZBTB8B, ZC3H7A, ZFP30, ZKSCAN2, ZKSCAN3, ZMPSTE24, ZNF114, ZNF136, ZNF263, ZNF30, ZNF302, ZNF326,
ZNF391, ZNF408, ZNF501, ZNF540, ZNF566, ZNF585B, ZNF608, ZNF624, ZNF790, ZNF827, ZNF850, ZNF865, ZNFX1
